Disease: mosaic variegated aneuploidy syndrome 1
Species: Homo sapiens
Database: Rat Genome Database disease ontology annotations
Description: A mosaic variegated aneuploidy syndrome that is characterized by slow growth before and after birth, shorter than average height, unusually small head size, and an increased risk of developing cancer in childhood, and that has material basis in homozygous or compound heterozygous mutation in the BUB1B gene on chromosome 15q15.
Identifier: DOID:0080141
Synonyms: chromosomal mosaicism due to mitotic instability; instability mitotic non disjunction syndrome; MVA1; MVA syndrome
Parent terms: is a autosomal recessive disease; is a mosaic variegated aneuploidy syndrome
Evidence codes: IAGP association of genotype and phenotype; ISS sequence or structural similarity

Genes annotated directly (2):
- BUB1B (BUB1 mitotic checkpoint serine/threonine kinase B): IAGP from ClinVar; IAGP from OMIM; IAGP from ClinVar PMID:15475955; 10 more
- MAD1L1 (mitotic arrest deficient 1 like 1): IAGP from ClinVar PMID:25741868
